Relations of Homo sapiens CD274 in curated interaction databases, through Pathway Commons

CD274 interacts with ABCD3 (BioGRID) [PMID 32941674]; ABCE1 (BioGRID) [PMID 32941674]; ACACA (BioGRID) [PMID 32941674, 36376293]; ACAT1 (BioGRID) [PMID 32941674]; ACBD3 (BioGRID) [PMID 32941674]; ACLY (BioGRID) [PMID 36376293]; ACP1 (BioGRID) [PMID 32941674]; ACTR1A (BioGRID) [PMID 32941674]; AIFM1 (BioGRID) [PMID 32941674, 36376293]; ALOX12B (BioGRID) [PMID 32941674]; ALYREF (BioGRID) [PMID 32941674]; ANKFY1 (BioGRID) [PMID 36376293]; ANXA2 (BioGRID) [PMID 32941674]; AP3B1 (BioGRID) [PMID 36376293]; APEX1 (BioGRID) [PMID 32941674]; ARG1 (BioGRID) [PMID 32941674]; ARHGDIA (BioGRID) [PMID 32941674]; ASAH1 (BioGRID) [PMID 32941674]; ATAD3A (BioGRID) [PMID 36376293]; ATF1 (BioGRID) [PMID 32941674]; ATM (IntAct/BioGRID) [PMID 26186194, 28514442, 33961781]; ATP1A1 (BioGRID) [PMID 36376293]; ATP2A2 (BioGRID) [PMID 36376293]; ATP2A3 (BioGRID) [PMID 33961781]; ATR (IntAct/BioGRID) [PMID 26186194, 28514442, 33961781].
CD274 interacts with AZGP1 (BioGRID) [PMID 32941674]; B2M (BioGRID) [PMID 32941674]; BAG6 (BioGRID) [PMID 36376293]; BASP1 (BioGRID) [PMID 32941674]; BLMH (BioGRID) [PMID 32941674]; BRAT1 (BioGRID) [PMID 32941674]; BTRC (BioGRID) [PMID 29160310]; BZW1 (BioGRID) [PMID 32941674]; C1QBP (BioGRID) [PMID 32941674]; CALR (BioGRID) [PMID 32941674]; CAND1 (BioGRID) [PMID 32941674, 36376293]; CAPN1 (BioGRID) [PMID 32941674]; CAPRIN1 (BioGRID) [PMID 32941674]; CASP14 (BioGRID) [PMID 32941674]; CAT (BioGRID) [PMID 32941674]; CCT6A (BioGRID) [PMID 36376293]; CCT7 (BioGRID) [PMID 36376293]; CD80 (IntAct/BioGRID) [PMID 18585785, 20587542, 21982860, 23417675, 31000591]; CDK5RAP3 (IntAct/BioGRID) [PMID 26186194, 28514442, 33961781]; CFL1 (BioGRID) [PMID 32941674]; CHP1 (BioGRID) [PMID 32941674]; CIP2A (IntAct/BioGRID) [PMID 26186194, 28514442, 33961781]; CIT (BioGRID) [PMID 31586073]; CKAP4 (BioGRID) [PMID 32941674, 36376293]; CKAP5 (BioGRID) [PMID 36376293].
CD274 interacts with CKMT1A (BioGRID) [PMID 32941674]; CKMT1B (BioGRID) [PMID 32941674]; CLASP2 (BioGRID) [PMID 32941674]; CMTM4 (IntAct) [PMID 28813410]; CMTM6 (IntAct/BioGRID) [PMID 28813410, 28813417]; COG1 (IntAct/BioGRID) [PMID 26186194, 28514442, 33961781]; COG2 (IntAct/BioGRID) [PMID 26186194, 28514442, 33961781]; COG3 (IntAct/BioGRID) [PMID 26186194, 28514442, 33961781]; COG4 (BioGRID) [PMID 26186194, 33961781]; COG5 (IntAct/BioGRID) [PMID 26186194, 28514442, 33961781]; COG7 (IntAct/BioGRID) [PMID 26186194, 28514442, 33961781]; COG8 (IntAct/BioGRID) [PMID 28514442, 33961781]; COPA (BioGRID) [PMID 36376293]; COPB1 (BioGRID) [PMID 36376293]; COPB2 (BioGRID) [PMID 36376293]; COPG1 (BioGRID) [PMID 32941674, 36376293]; COPS5 (BioGRID) [PMID 31802034, 35114597]; CORO1C (BioGRID) [PMID 32941674]; CRACR2A (BioGRID) [PMID 33961781]; CSE1L (BioGRID) [PMID 36376293]; CSNK2A1 (BioGRID) [PMID 35385574]; CSNK2A3 (BioGRID) [PMID 32941674]; CSTA (BioGRID) [PMID 32941674]; CTBP1 (BioGRID) [PMID 32941674]; CTLA4 (IntAct) [PMID 20587542].
CD274 interacts with CUL1 (BioGRID) [PMID 29160310]; CUL3 (BioGRID) [PMID 29160310, 36198437]; CYB5R3 (BioGRID) [PMID 32941674]; DDB1 (BioGRID) [PMID 36376293]; DDX3X (BioGRID) [PMID 36376293]; DDX50 (BioGRID) [PMID 32941674]; DEK (BioGRID) [PMID 32941674]; DHCR24 (BioGRID) [PMID 32941674]; DHCR7 (BioGRID) [PMID 32941674]; DHRS7B (BioGRID) [PMID 32941674]; DIS3 (BioGRID) [PMID 32941674]; DNM2 (BioGRID) [PMID 32941674]; DNMT1 (BioGRID) [PMID 32941674]; DOCK7 (BioGRID) [PMID 36376293]; DOLK (IntAct/BioGRID) [PMID 26186194, 28514442, 33961781]; DSC1 (BioGRID) [PMID 32941674]; DSG1 (BioGRID) [PMID 32941674]; DSP (BioGRID) [PMID 32941674]; ECI2 (BioGRID) [PMID 32941674]; ECM1 (BioGRID) [PMID 32941674]; EDF1 (BioGRID) [PMID 32941674]; EEF1A2 (BioGRID) [PMID 32941674]; EEF1B2 (BioGRID) [PMID 32941674]; EIF2S1 (BioGRID) [PMID 32941674]; EIF2S2 (BioGRID) [PMID 32941674].
CD274 interacts with EIF2S3 (BioGRID) [PMID 32941674]; EIF3D (BioGRID) [PMID 36376293]; EMC1 (BioGRID) [PMID 32941674]; EPRS1 (BioGRID) [PMID 36376293]; ETF1 (BioGRID) [PMID 32941674]; EXOC1 (BioGRID) [PMID 26186194]; EXOC5 (BioGRID) [PMID 32941674]; EXOC7 (BioGRID) [PMID 26186194]; EZR (BioGRID) [PMID 32941674]; FABP5 (BioGRID) [PMID 32941674]; FAF1 (BioGRID) [PMID 32941674]; FAF2 (BioGRID) [PMID 32941674]; FAM114A2 (BioGRID) [PMID 26186194, 32941674]; FAR1 (BioGRID) [PMID 32941674]; FARSA (BioGRID) [PMID 32941674]; FARSB (BioGRID) [PMID 32941674]; FASN (BioGRID) [PMID 36376293]; FDFT1 (BioGRID) [PMID 32941674]; FKBP3 (BioGRID) [PMID 32941674]; FKBP4 (BioGRID) [PMID 32941674]; FLG2 (BioGRID) [PMID 32941674]; FLNB (BioGRID) [PMID 36376293]; FUS (BioGRID) [PMID 32941674]; GANAB (BioGRID) [PMID 32941674]; GART (BioGRID) [PMID 32941674].
CD274 interacts with GCN1 (IntAct/BioGRID) [PMID 26186194, 28514442, 36376293]; GDI2 (BioGRID) [PMID 32941674]; GGCT (BioGRID) [PMID 32941674]; GGH (BioGRID) [PMID 32941674]; GIGYF2 (BioGRID) [PMID 36376293]; GLUD1 (BioGRID) [PMID 32941674]; GNB1 (BioGRID) [PMID 32941674]; GNG12 (BioGRID) [PMID 32941674]; GOT2 (BioGRID) [PMID 32941674]; GSDMA (BioGRID) [PMID 32941674]; GSK3B (BioGRID) [PMID 27572267]; HADHA (BioGRID) [PMID 32941674]; HAL (BioGRID) [PMID 32941674]; HEATR1 (BioGRID) [PMID 26186194]; HIP1R (IntAct/BioGRID) [PMID 26186194, 28514442, 33961781]; HMGA1 (BioGRID) [PMID 30776481]; HMGB1 (BioGRID) [PMID 32941674]; HMGB2 (BioGRID) [PMID 32941674]; HNRNPA2B1 (BioGRID) [PMID 32941674]; HNRNPA3 (BioGRID) [PMID 32941674]; HNRNPDL (BioGRID) [PMID 32941674]; HSD17B4 (BioGRID) [PMID 32941674]; HSP90B1 (BioGRID) [PMID 32941674]; HSPE1 (BioGRID) [PMID 32941674]; HSPH1 (BioGRID) [PMID 32941674].
CD274 interacts with HUWE1 (BioGRID) [PMID 32941674, 36376293]; IDH3B (BioGRID) [PMID 32941674]; INTS2 (IntAct/BioGRID) [PMID 26186194, 28514442]; IPO5 (BioGRID) [PMID 36376293]; IPO7 (IntAct/BioGRID) [PMID 26186194, 28514442, 32941674, 33961781, 36376293]; IPO8 (BioGRID) [PMID 36376293]; ITCH (BioGRID) [PMID 35638972]; JAK1 (BioGRID) [PMID 36376293]; KARS1 (BioGRID) [PMID 32941674]; KCTD12 (BioGRID) [PMID 32941674]; KCTD5 (BioGRID) [PMID 36376293]; KHSRP (BioGRID) [PMID 36376293]; KIF14 (BioGRID) [PMID 26186194]; KIF5B (BioGRID) [PMID 36376293]; KPLCE (BioGRID) [PMID 32941674]; KPNA2 (BioGRID) [PMID 36376293]; KPNB1 (BioGRID) [PMID 36376293]; LBR (BioGRID) [PMID 32941674, 36376293]; LDHA (BioGRID) [PMID 32941674]; LMAN1 (BioGRID) [PMID 32941674]; LMNB1 (BioGRID) [PMID 36376293]; LORICRIN (BioGRID) [PMID 32941674]; LRBA (BioGRID) [PMID 32941674]; LRPPRC (BioGRID) [PMID 36376293]; LRRC59 (BioGRID) [PMID 32941674].
CD274 interacts with LSM14A (BioGRID) [PMID 32941674]; MAGT1 (BioGRID) [PMID 32941674]; MARCHF8 (BioGRID) [PMID 34183449]; MCM4 (BioGRID) [PMID 36376293]; MCM6 (BioGRID) [PMID 36376293]; MCM7 (BioGRID) [PMID 32941674, 36376293]; MDH1 (BioGRID) [PMID 32941674]; MDH2 (BioGRID) [PMID 32941674]; MIB2 (BioGRID) [PMID 36719382]; MINPP1 (BioGRID) [PMID 26186194, 33961781]; MOGS (BioGRID) [PMID 32941674]; MSN (BioGRID) [PMID 32941674]; MTDH (BioGRID) [PMID 32941674]; MTHFD1 (BioGRID) [PMID 32941674, 36376293]; MTOR (IntAct/BioGRID) [PMID 26186194, 28514442, 32941674, 33961781]; NAP1L4 (BioGRID) [PMID 32941674]; NCCRP1 (BioGRID) [PMID 32941674]; NEDD4 (BioGRID) [PMID 34753771]; NEDD4L (BioGRID) [PMID 35353342]; NELFB (BioGRID) [PMID 32941674]; NF1 (BioGRID) [PMID 26186194]; NME4 (BioGRID) [PMID 32941674]; NMT1 (BioGRID) [PMID 32941674]; NONO (BioGRID) [PMID 32941674]; NSUN2 (BioGRID) [PMID 32941674].
CD274 interacts with NUP107 (BioGRID) [PMID 36376293]; NUP85 (BioGRID) [PMID 26186194]; NUP93 (BioGRID) [PMID 36376293]; NXF1 (BioGRID) [PMID 32941674]; OAT (BioGRID) [PMID 32941674]; ORC4 (BioGRID) [PMID 33961781]; OTUB1 (BioGRID) [PMID 33328570]; PA2G4 (BioGRID) [PMID 32941674]; PARK7 (BioGRID) [PMID 32941674]; PARP1 (BioGRID) [PMID 32941674]; PCNP (BioGRID) [PMID 32941674]; PDCD1 (BIND/IntAct/DIP/BioGRID/HPRD) [PMID 12893276, 20587542, 21982860, 23417675, 26602187, 31802034]; PDCD1LG2 (IntAct) [PMID 20587542, 28813410]; PDIA3 (BioGRID) [PMID 32941674]; PDS5B (BioGRID) [PMID 26186194, 32941674]; PEX19 (BioGRID) [PMID 32941674, 33961781]; PGAM1 (BioGRID) [PMID 32941674]; PGD (BioGRID) [PMID 32941674]; PHB1 (BioGRID) [PMID 32941674]; PHB2 (BioGRID) [PMID 32941674]; PI4KA (BioGRID) [PMID 26186194, 36376293]; PKM (BioGRID) [PMID 32941674]; PLS3 (BioGRID) [PMID 32941674]; PNPLA2 (BioGRID) [PMID 32941674]; PPA1 (BioGRID) [PMID 32941674].
CD274 interacts with PPIB (BioGRID) [PMID 32941674]; PPM1G (BioGRID) [PMID 32941674]; PRDX2 (BioGRID) [PMID 32941674]; PRDX3 (BioGRID) [PMID 32941674]; PRKCSH (BioGRID) [PMID 32941674]; PRKDC (BioGRID) [PMID 33961781, 36376293]; PSMA1 (BioGRID) [PMID 32941674]; PSMA3 (BioGRID) [PMID 32941674]; PSMA4 (BioGRID) [PMID 36376293]; PSMA7 (BioGRID) [PMID 32941674]; PSMB5 (BioGRID) [PMID 32941674]; PSMB6 (BioGRID) [PMID 32941674]; PSMC4 (BioGRID) [PMID 32941674]; PSMD1 (BioGRID) [PMID 36376293]; PSMD12 (BioGRID) [PMID 32941674]; PSMD6 (BioGRID) [PMID 32941674]; PSMD8 (BioGRID) [PMID 32941674]; PSPC1 (BioGRID) [PMID 32941674]; PTMA (BioGRID) [PMID 32941674]; PTPN1 (BioGRID) [PMID 32941674]; PTPN11 (BioGRID) [PMID 11224527]; PYCR1 (BioGRID) [PMID 32941674]; RAB11A (BioGRID) [PMID 32941674]; RAB35 (BioGRID) [PMID 33961781]; RAB7A (BioGRID) [PMID 32941674].
CD274 interacts with RAB8A (BioGRID) [PMID 36719382]; RAD23B (BioGRID) [PMID 32941674]; RADX (BioGRID) [PMID 32941674]; RASIP1 (BioGRID) [PMID 36376293]; RCC1 (BioGRID) [PMID 32941674]; RER1 (BioGRID) [PMID 32941674]; RINT1 (BioGRID) [PMID 26186194]; RNF125 (BioGRID) [PMID 35965501, 36344734]; RNF144A (BioGRID) [PMID 34400221]; RPL13A (BioGRID) [PMID 32941674]; RPN1 (BioGRID) [PMID 36376293]; RRM1 (BioGRID) [PMID 32941674]; RUVBL2 (BioGRID) [PMID 36376293]; S100A14 (BioGRID) [PMID 32941674]; S100A16 (BioGRID) [PMID 32941674]; SAAL1 (BioGRID) [PMID 26186194, 33961781]; SCYL2 (BioGRID) [PMID 36376293]; SEC16A (BioGRID) [PMID 32941674]; SEC23A (BioGRID) [PMID 32941674]; SEC23B (BioGRID) [PMID 32941674]; SEPTIN2 (BioGRID) [PMID 32941674]; SEPTIN9 (BioGRID) [PMID 36376293]; SERPINB12 (BioGRID) [PMID 32941674]; SERPINB3 (BioGRID) [PMID 32941674]; SFPQ (BioGRID) [PMID 32941674].
CD274 interacts with SFXN1 (BioGRID) [PMID 32941674]; SGTA (BioGRID) [PMID 32941674]; SHMT2 (BioGRID) [PMID 32941674]; SIAH2 (BioGRID) [PMID 35154166]; SLC25A1 (BioGRID) [PMID 32941674]; SLC39A11 (IntAct/BioGRID) [PMID 26186194, 28514442, 33961781]; SLC7A3 (BioGRID) [PMID 26186194, 33961781]; SMC2 (BioGRID) [PMID 36376293]; SMC3 (BioGRID) [PMID 36376293]; SMC4 (BioGRID) [PMID 36376293]; SND1 (BioGRID) [PMID 32941674]; SNRNP200 (BioGRID) [PMID 36376293]; SPAG9 (BioGRID) [PMID 36376293]; SPCS2 (BioGRID) [PMID 32941674]; SPIN1 (BioGRID) [PMID 36376293]; SPOP (BioGRID) [PMID 29160310, 32941674, 35385574, 36198437]; SPRR2A (BioGRID) [PMID 32941674]; SRP9 (BioGRID) [PMID 32941674]; SRPRA (BioGRID) [PMID 32941674]; SRRT (BioGRID) [PMID 32941674]; SSBP1 (BioGRID) [PMID 32941674]; SSR1 (BioGRID) [PMID 32941674]; STAG1 (IntAct/BioGRID) [PMID 26186194, 28514442, 33961781]; STIP1 (BioGRID) [PMID 32941674]; STMN1 (BioGRID) [PMID 32941674].
CD274 interacts with STT3A (BioGRID) [PMID 36376293]; SYNCRIP (BioGRID) [PMID 32941674]; SYNGR2 (BioGRID) [PMID 32941674]; TAB1 (BioGRID) [PMID 36376293]; TAF4 (BioGRID) [PMID 36376293]; TBRG4 (BioGRID) [PMID 32941674]; TCERG1 (BioGRID) [PMID 32941674]; TECR (BioGRID) [PMID 32941674]; TELO2 (BioGRID) [PMID 32941674]; TGM1 (BioGRID) [PMID 32941674]; TGM3 (BioGRID) [PMID 32941674]; THADA (IntAct/BioGRID) [PMID 26186194, 28514442, 33961781]; TKT (BioGRID) [PMID 32941674]; TMCO1 (BioGRID) [PMID 32941674]; TMED10 (BioGRID) [PMID 32941674]; TMEM160 (BioGRID) [PMID 26186194, 33961781]; TMUB1 (BioGRID) [PMID 36376293]; TMX1 (BioGRID) [PMID 32941674]; TNPO1 (BioGRID) [PMID 26186194, 33961781]; TNPO2 (IntAct/BioGRID) [PMID 26186194, 28514442, 33961781]; TNPO3 (IntAct/BioGRID) [PMID 26186194, 28514442, 32941674, 33961781]; TOP1 (BioGRID) [PMID 32941674]; TPM3 (BioGRID) [PMID 32941674]; TPR (BioGRID) [PMID 32941674]; TPX2 (BioGRID) [PMID 32941674].
CD274 interacts with TTI1 (IntAct/BioGRID) [PMID 26186194, 28514442, 33961781]; TUBA1B (BioGRID) [PMID 36376293]; TUBB (BioGRID) [PMID 36376293]; TUBB4B (BioGRID) [PMID 36376293]; TXNDC5 (BioGRID) [PMID 32941674]; UBE3C (BioGRID) [PMID 32941674]; UBQLN4 (BioGRID) [PMID 35577504]; UCHL1 (BioGRID) [PMID 32941674]; UHRF1 (BioGRID) [PMID 32941674]; USP22 (IntAct/BioGRID) [PMID 26186194, 28514442, 31399419, 32665011, 33961781]; USP5 (BioGRID) [PMID 34741014]; USP7 (BioGRID) [PMID 33777676, 35852892]; USP8 (BioGRID) [PMID 35658874, 36539510]; USP9X (BioGRID) [PMID 29992764]; UTP20 (IntAct/BioGRID) [PMID 26186194, 28514442, 33961781]; VAC14 (BioGRID) [PMID 26186194]; VARS2 (BioGRID) [PMID 32941674]; VCL (BioGRID) [PMID 32941674]; VRK1 (BioGRID) [PMID 32941674]; WDR3 (BioGRID) [PMID 32941674]; WFS1 (BioGRID) [PMID 32941674]; XPO1 (BioGRID) [PMID 36376293]; XPO4 (IntAct/BioGRID) [PMID 26186194, 28514442, 33961781]; XPO6 (IntAct/BioGRID) [PMID 26186194, 28514442, 33961781]; XPO7 (IntAct/BioGRID) [PMID 26186194, 28514442, 32941674, 33961781].
CD274 interacts with XPOT (BioGRID) [PMID 32941674]; YWHAB (BioGRID) [PMID 32941674]; YWHAE (BioGRID) [PMID 36376293]; ZNF326 (BioGRID) [PMID 32941674].